Organism: Danio rerio
Source: ZFIN single-gene phenotypes, by affected structure or process
Aspect: zebrafish anatomy

Genes whose perturbation gives this phenotype (3):
- dlx3b (distal-less homeobox 3b): (disorganized) dlx3b<zf3269/zf3269> ZDB-PUB-200304-17
- cyp26b1 (cytochrome P450 family 26 subfamily B member 1): (has extra parts of type ceratobranchial 5 tooth) cyp26b1<sa2/+> (AB) ZDB-PUB-150206-1
- ext2 (exostosin glycosyltransferase 2): (has extra parts of type ceratobranchial 5 tooth) ext2<to273b/+> ZDB-PUB-120125-20

Further genes annotated to more specific terms (5):
- axin1 (axin 1)
- fosab (Fos proto-oncogene, AP-1 transcription factor subunit b)
- atp2b1a (ATPase plasma membrane Ca2+ transporting 1a)
- cdh2 (cadherin 2, type 1, N-cadherin (neuronal))
- pitx2 (paired-like homeodomain 2)

Phenotype: ventral tooth row
Tooth row that is the ventralmost row of teeth on ceratobranchial 5 bone.
Identifier: ZFA:0001137
Synonyms: ventral tooth rows
Parent terms: is a tooth row
Child terms with annotated genes: tooth 5V (2); tooth 4V (5); tooth 2V (1); tooth 3V (3); replacement tooth 4V (1)
